GO term: lymphocyte proliferation
Species: Rattus norvegicus
Database: Gene Ontology annotations
Description: The expansion of a lymphocyte population by cell division.
Identifier: GO:0046651
Parent terms: is a mononuclear cell proliferation; is a lymphocyte activation
Child terms with annotated genes: natural killer cell proliferation (5); T cell proliferation (54); B cell proliferation (34)
Aspect: biological process
Evidence codes: IEA electronic annotation; ISO sequence orthology

Genes annotated directly (3):
- Cd70 (Cd70 molecule): involved in, IEA
- Flt3 (Fms related receptor tyrosine kinase 3): involved in, ISO
- Hells (helicase, lymphoid specific): involved in, ISO

Genes annotated directly: acts upstream of or within, ISO (4):
Pura Impdh2 Hprt1 Impdh1

Further genes annotated to more specific terms (84):
Armc5, Rps6, Cxcl12, Fkbp1a, Bcl2, Mef2c, Card11, Itgad, Abl1, Alkbh5, P2rx7, Slamf1, Nfkbiz, Cxcr4, Ctps1, Il7r, Rasgrp1, Fkbp1b, Msn, Gja1, Elf4, Cd180, Ccnd3, Lef1, Ebi3,
Psmb10, Tnfsf18, Itgam, Lyn, Kctd9, Pcyt1a, Cd79a, Zbtb32, Vav1, Prkcd, Fosl2, Dock8, Cd19, Ifnb1, Shb, Hspd1, Rc3h2, Gapt, Muc19, Ncstn, Cd40lg, Tlr4, Il9r, Bax, Satb1,
Slamf6, Ripk2, Cd209d, Vpreb1a, Tnfsf4, Ptprc, Cd86, Dock2, Slfn2, Lmbr1l, Fyn, Plcl2, Prdx2, Malt1, Myc, Washc1, Il23a, Slc11a1, Vpreb1b, Emp2, Cd151, Crip3, Itgb2, Rag2, Ephb6,
Tp53, Rc3h1, Wnt4, Tnfrsf4, Lipa, Il9, Il15, Itgal, Cr2
